# PMC9174176-41467 2022 30924 MOESM6 ESM.xlsx-OC2-SYMBOL ONECUT2

Organism: Homo sapiens
Source: Enrichr library Rummagene transcription factors
Set type: gene sets mined from supplementary tables of open-access papers
Resource: https://rummagene.com/

Genes (254):
A1CF, ABHD16B, ABTB3, ACKR2, ACLY, ACOT7, ACVR2A, ADGRL1, ADGRL3, ADRA2B, AGBL4, AHR, ANKRD50, ARHGAP26, ARRDC3, ASTN2, ASXL3, ATXN7L1, B3GAT2, B3GNT5, B4GALNT3, BCKDHB, BMP5, BOC, BRINP3,
C7, CA10, CACHD1, CADM1, CALN1, CAMK2A, CAMLG, CCDC154, CCDC39, CCDC80, CCDC85C, CCSER2, CD244, CDH18, CDH23, CDH7, CHAC1, CHI3L1, CHSY3, CKAP4, CLDN2, CLIC1, CNEP1R1, COL8A1, CRIM1,
CRMP1, CSMD1, CXXC4, DACH1, DAPP1, DCBLD1, DIPK2A, DLG2, DLG5, DOCK2, DPP6, DYSF, ELP4, EMD, EML1, EPB41L3, EPC2, EPHA3, EPHB1, ERBB4, ERMN, ETV1, EYA4, FAT3, FGF13,
FIGNL2, FLVCR1, FNIP2, FOXP2, GADD45G, GALNT13, GALNTL6, GFOD1, GIMAP5, GLI3, GPR137B, GREB1, GRHL3, GTF2A1, HAP1, HAS2, HHIP, HS3ST4, HS3ST5, IFNG, IGHMBP2, IGLL1, IGLL5, IMMP2L, IMPG2,
ITGA6, ITGB1, KALRN, KCNC2, KCNC3, KCNH3, KCNH5, KIF1B, KIF2A, KLF4, KLHL1, KLHL14, KRR1, LRCH3, LRFN2, LRIG1, LRMDA, LRP12, LRRC3B, LRRC4B, LRRTM3, LSAMP, MACROD2, MAFB, MAN1A1,
MARCHF4, MEX3C, MN1, MNDA, MOB3B, MTUS2, MUSK, MXI1, NAV3, NDST4, NDUFS6, NECTIN3, NEFL, NEFM, NEGR1, NID2, NOTCH3, NRG3, NSMCE2, NTRK2, NTS, NUDT12, OLFM1, OPCML, OR10D3,
OTUB1, PARD3B, PARP12, PAX7, PBX1, PCDH19, PDCD6IP, PDSS1, PDZD2, PDZRN3, PGAP3, PITPNM3, PJA1, PLCL1, POU3F1, POU3F2, PPM1L, PPP2R3A, PPP2R3B, PRMT6, PRR16, PSMB7, PTCH1, PTPRM, PWWP2A,
PYHIN1, RAB25, RAG2, RALB, RAP1GAP2, RAX, RBBP6, RFTN2, RGMA, RGS17, RHPN2, RHPN2P1, ROPN1, ROPN1B, RYBP, SACK1F, SACK1G, SALL3, SAMD3, SAMD5, SBK2, SCN7A, SEMA5B, SFRP1, SFRP2,
SIM1, SLC10A2, SLC12A3, SLC44A5, SLC6A15, SLC8A1, SLCO2A1, SLX4IP, SMIM23, SND1, SNTB1, SORL1, SOX1, SOX5, SPATA18, SRARP, SSR2, ST6GAL2, STAT6, STRIT1, STXBP6, SUDS3, TASL, TCF7L2, TCIM,
TENM2, TEX47, TGFBR1, TGFBR3, THEM4, THSD4, THSD7B, THUMPD3, TJP2, TMEM132B, TMEM135, TMEM232, TMTC2, TRPC7, TRPM3, TSTD1, TUB, UNC79, VCAM1, VEGFA, VEPH1, VSTM2L, WFIKKN1, YAP1, ZDHHC2,
ZFHX3, ZNF236, ZNF385B, ZNF804A

Study: PMC9174176
